Relations of Homo sapiens RNF19A in curated interaction databases, through Pathway Commons

RNF19A interacts with APOA1 (IntAct) [PMID 33845483]; C11orf58 (IntAct/BioGRID) [PMID 21900206]; CASR (BioGRID/HPRD) [PMID 16513638]; ILK (IntAct/BioGRID) [PMID 21900206]; MAP3K20 (IntAct/BioGRID) [PMID 21900206]; MAP3K7 (IntAct/BioGRID) [PMID 21900206]; NUDT21 (IntAct/BioGRID) [PMID 21900206]; RHOB (BioGRID) [PMID 31871319]; RNF149 (BioGRID) [PMID 33961781]; RPS6KA5 (IntAct/BioGRID) [PMID 21900206]; SNCAIP (BioGRID/HPRD) [PMID 12750386]; SOD1 (IntAct/BioGRID/HPRD) [PMID 12145308, 17157513, 17666395, 32814053]; SP1 (IntAct) [PMID 10976766]; SUFU (HPRD) [PMID 14611647]; TP53 (BioGRID) [PMID 34184814]; TUBG1 (HPRD) [PMID 11237715]; TUBG2 (HPRD) [PMID 11237715]; UBE2D2 (BioGRID) [PMID 29643511]; UBE2E2 (HPRD) [PMID 11237715]; UBE2L3 (BioGRID/HPRD) [PMID 11237715, 12145308, 12750386, 29643511]; UBE2L6 (BioGRID/HPRD) [PMID 11237715]; VCP (BioGRID/HPRD) [PMID 15456787, 16513638].